cellular hypotonic response
Macaca mulatta, Gene Ontology annotations

Any process that results in a change in state or activity of a cell (in terms of movement, secretion, enzyme production, gene expression, etc.) as a result of detection of, or exposure to, a hypotonic environment, i.e. an environment with a lower concentration of solutes than the organism or cell.

Identifier: GO:0071476
Synonyms: cellular hypo-osmotic response
Parent terms: is a hypotonic response; is a cellular response to osmotic stress
Child terms with annotated genes: cellular hypotonic salinity response (2)
Aspect: biological process
Evidence codes: IEA electronic annotation

Genes annotated directly: involved in, IEA (5):
- STK39 (serine/threonine kinase 39)
- SLC4A11 (solute carrier family 4 member 11)
- TRPV4 (transient receptor potential cation channel subfamily V member 4)
- OXSR1 (oxidative stress responsive kinase 1)
- MYLK (myosin light chain kinase)

Further genes annotated to more specific terms (1):
SLC12A6
